regulation of definitive erythrocyte differentiation
Gallus gallus, Gene Ontology annotations

Any process that modulates the rate, frequency, or extent of definitive erythrocyte differentiation. Definitive erythrocyte differentiation occurs as part of the process of definitive hemopoiesis.

Identifier: GO:0010724
Synonyms: regulation of definitive erythropoiesis; regulation of definitive RBC differentiation; regulation of definitive red blood cell differentiation
Parent terms: is a regulation of erythrocyte differentiation
Regulates: regulates definitive erythrocyte differentiation
Aspect: biological process
Evidence codes: IEA electronic annotation

Genes annotated directly (2):
- RBFOX2 (RNA binding fox-1 homolog 2): involved in, IEA
- ZFPM1 (zinc finger protein, FOG family member 1): involved in, IEA
